microRNA set: axon target recognition (GO:0007412)
Species: Rattus norvegicus
Database: miEAA, GO Annotations indirect mature

microRNAs (6):
- rno-let-7d-5p
- rno-miR-10b-5p
- rno-miR-124-3p
- rno-miR-134-5p
- rno-miR-206-3p
- rno-miR-376b-5p
